Organism: Homo sapiens
Source: DisGeNET, all sources
Class: Disease or Syndrome

Score 0.3 or more (1):
- GP1BA (glycoprotein Ib platelet subunit alpha)

Score 0.1 to 0.3 (2):
CHRNE, VWF

Score below 0.1, mostly text-mined (5):
PRB2 COX8A F8 GPI ITGA2B

Disease: Von Willebrand disease, platelet type
UMLS: C1280798
